Disease: pontocerebellar hypoplasia type 4
Species: Rattus norvegicus
Database: Alliance of Genome Resources disease annotations
Description: A pontocerebellar hypoplasia that is characterized by progressive microcephaly, hypertonia, myoclonus, seizure and early lethality, has material basis in autosomal recessive inheritance of mutation in the TSEN54 gene.
Identifier: DOID:0060273
Synonyms: fatal infantile encephalopathy with olivopontocerebellar hypoplasia; olivopontocerebellar hypoplasia lethal type; PCH4; Young McKeever Squier syndrome
Parent terms: is a pontocerebellar hypoplasia
Evidence codes: IEA electronic annotation

Associated genes (1):
- Tsen54 (tRNA splicing endonuclease subunit 54): implicated via orthology, IEA based on TSEN54 (Hsa), Tsen54 (Dme)
